TG(22:5(7Z,10Z,13Z,16Z,19Z)/20:4(5Z,8Z,11Z,14Z)/22:6(4Z,7Z,10Z,13Z,16Z,19Z))[iso6]
Homo sapiens, Harmonizome dataset HMDB Metabolites of Enzymes

Link: http://www.hmdb.ca/metabolites/HMDB10551
Set type: metabolite
Association: protein-metabolite associations by manual literature curation
Measurement: association by literature curation

Genes (26):
MOGAT1, PLIN4, CEL, MOGAT3, PLB1, LPL, PNPLA4, GPAT3, MGLL, APOC2, LIPF, MTTP, DGAT1, P4HB, LIPE, PNPLA2, LIPC, PNLIPRP1, CES1, PNPLA3, PNLIPRP2, MOGAT2, LIPG, PNLIPRP3, DGAT2,
PNLIP
